Organism: Rattus norvegicus
Source: Alliance of Genome Resources disease annotations
Evidence codes: IEA electronic annotation

Associated genes (1):
- Cyp2r1 (cytochrome P450, family 2, subfamily r, polypeptide 1): implicated via orthology, IEA based on CYP2R1 (Hsa)

Disease: vitamin D-dependent rickets type 1B
A vitamin D-dependent rickets that is characterized by abnormally low levels of calcitriol and that has material basis in homozygous, compound heterozygous, or heterozygous mutation in the CYP2R1 gene on chromosome 11p15.
Identifier: DOID:0080887
Synonyms: CYP2R1-RELATED CONDITION; pseudovitamin D3 deficiency rickets due to 25-hydroxylase deficiency; selective 25-hydroxyvitamin D3 deficiency; VDDR1B; vitamin D hydroxylation-deficient rickets, type 1B
Parent terms: is a autosomal recessive disease; is a vitamin D-dependent rickets
